Phenotype: Multiple small medullary renal cysts
Species: Homo sapiens
Database: Human Phenotype Ontology gene annotations
Description: The presence of many cysts in the medulla of the kidney.
Identifier: HP:0008659
Parent terms: is a Renal cyst; is a Abnormal renal medulla morphology

Genes with this phenotype in their diseases (4):
- AP2S1 (adaptor related protein complex 2 subunit sigma 1): familial hypocalciuric hypercalcemia 3 (OMIM:600740, occasional)
- JAG1 (jagged canonical Notch ligand 1): Alagille syndrome due to a JAG1 point mutation (OMIM:118450)
- PKHD1 (PKHD1 ciliary IPT domain containing fibrocystin/polyductin): polycystic kidney disease 4 (OMIM:263200, 1/16)
- TMEM67 (transmembrane protein 67): COACH syndrome 1 (OMIM:216360)
